# familial hypobetalipoproteinemia 2

Organism: Drosophila melanogaster
Source: Alliance of Genome Resources disease annotations
Evidence codes: IEA electronic annotation

A hypobetalipoproteinemia that has material basis in homozygous or compound heterozygous mutation in the ANGPTL3 gene on chromosome 1p31.

Associated genes (1):
- Apoltp (Apolipoprotein lipid transfer particle): implicated via orthology, IEA based on Apob (Mmu)

Identifier: DOID:0111061
Synonyms: ANGPTL3-RELATED CONDITION; Fhbl2; Hypobetalipoproteinemia, familial, 2; HYPOLIPIDEMIA, FAMILIAL, COMBINED
Parent terms: is a hypobetalipoproteinemia
